# GTPase activity

Organism: Rattus norvegicus
Source: Gene Ontology annotations
Aspect: molecular function
Evidence codes: EXP inferred from experiment; IBA biological aspect of ancestor; IDA direct assay; IEA electronic annotation; IMP mutant phenotype; ISO sequence orthology; ISS sequence or structural similarity; NAS non-traceable author statement; TAS traceable author statement

Catalysis of the reaction: GTP + H2O = GDP + H+ + phosphate.

Genes annotated directly (45):
- Srp54a (signal recognition particle 54A): contributes to, IBA; ISO | enables, IEA; ISS; ISO
- Gnaz (G protein subunit alpha z): enables, TAS PMID:16157560; IEA
- Irgm (immunity-related GTPase M): enables, ISS; IBA; IEA; ISO
- Adss1 (adenylosuccinate synthase 1): enables, IDA PMID:3542024
- Gtpbp1 (GTP binding protein 1): enables, IDA PMID:21515746; IEA; ISS; ISO
- Gpn2 (GPN-loop GTPase 2): enables, ISS; IBA
- Rab7a (RAB7A, member RAS oncogene family): enables, TAS PMID:11514537; IEA; ISS; ISO
- Rac1 (Rac family small GTPase 1): enables, IDA PMID:12672819; EXP PMID:25498153; IEA; IBA; 1 more
- Gnai1 (G protein subunit alpha i1): enables, IDA PMID:21158412; IMP PMID:8939752; TAS; IEA; 2 more
- Zng1a (Zn regulated GTPase metalloprotein activator 1A): enables, ISS; IEA; ISO
- Entpd2 (ectonucleoside triphosphate diphosphohydrolase 2): enables, EXP PMID:10231370; EXP PMID:15362980; EXP PMID:23830739; IEA; 1 more
- Rab14 (RAB14, member RAS oncogene family): enables, NAS PMID:15004230; IEA; ISS; IBA; 1 more
- Rab4a (RAB4A, member RAS oncogene family): enables, IDA PMID:11063739; IDA PMID:9169411; IEA; ISS; 2 more
- Rap1b (RAP1B, member of RAS oncogene family): enables, TAS PMID:9149109; IEA; ISS; IBA; 1 more
- Tuba1b (tubulin, alpha 1B): enables, ISS; ISO
- Rraga (Ras-related GTP binding A): enables, ISS; IBA; IEA; ISO
- Gtpbp4 (GTP binding protein 4): enables, ISS; IBA; ISO
- Rheb (Ras homolog, mTORC1 binding): enables, IDA PMID:16354680; IEA; ISS; IBA; 1 more
- Rabl3 (RAB, member of RAS oncogene family-like 3): enables, IBA; IEA
- Gtpbp8 (GTP binding protein 8): enables, ISS; IEA; ISO
- Rragb (Ras-related GTP binding B): enables, ISS; IBA; IEA; ISO
- Mtg1 (mitochondrial ribosome-associated GTPase 1): enables, IBA; IEA; ISO
- Gpn3 (GPN-loop GTPase 3): enables, ISS; IBA
- Rhoa (ras homolog family member A): enables, NAS PMID:12095538; TAS PMID:12782387; IDA PMID:21440892; IEA; 3 more
- Rab11a (RAB11a, member RAS oncogene family): enables, IDA PMID:16473307; IEA; ISS; IBA; 1 more
- Gnat3 (G protein subunit alpha transducin 3): enables, IDA PMID:7626029; IEA; ISO
- Rab38 (RAB38, member RAS oncogene family): enables, TAS PMID:11337364; IEA; IBA
- Dnm1 (dynamin 1): enables, EXP PMID:16141317; TAS; IEA; ISS; 2 more
- Dnm3 (dynamin 3): enables, IMP PMID:17880892; TAS; IEA; IBA
- Entpd1 (ectonucleoside triphosphate diphosphohydrolase 1): enables, EXP PMID:22100451; IEA; ISO
- Rragd (Ras-related GTP binding D): enables, IBA; IEA; ISO
- Gnao1 (G protein subunit alpha o1): enables, IDA PMID:20530129; IEA; ISS; ISO
- Ran (RAN, member RAS oncogene family): enables, TAS PMID:12211070; IEA; ISS; IBA; 1 more
- Rab26 (RAB26, member RAS oncogene family): enables, TAS PMID:7864900; IEA; ISS; IBA
- Gimap7 (GTPase, IMAP family member 7): enables, IBA; ISO
- Atl1 (atlastin GTPase 1): enables, IDA PMID:16537571; IEA; IBA; ISO
- Tppp (tubulin polymerization promoting protein): enables, ISS; IEA; ISO
- Rab28 (RAB28, member RAS oncogene family): enables, TAS PMID:8647132; IEA; ISS; IBA
- Nuggc (nuclear GTPase, germinal center associated): enables, IBA; ISO
- Cdc42 (cell division cycle 42): enables, TAS PMID:12610628; EXP PMID:25498153; IEA; ISS; 2 more
- Rab9a (RAB9A, member RAS oncogene family): enables, TAS PMID:12051767; IEA; ISS; ISO
- Septin4 (septin 4): enables, IBA; ISO
- Dnm2 (dynamin 2): enables, TAS PMID:11583995; IDA PMID:16325581; IDA PMID:19605363; IDA PMID:21281588; 5 more
- Rem2 (RRAD and GEM like GTPase 2): enables, IDA PMID:10727423; IEA
- Septin2 (septin 2): enables, TAS PMID:12544826; IBA

Genes annotated directly: enables, IEA (77):
- Gvin1 (GTPase, very large interferon inducible 1)
- Gtpbp2 (GTP binding protein 2)
- Tubb4b (tubulin, beta 4B class IVb)
- Arf4 (ARF GTPase 4)
- Gna12 (G protein subunit alpha 12)
- Rasl10b (RAS-like, family 10, member B)
- Rnd1 (Rho family GTPase 1)
- Dapk1 (death associated protein kinase 1)
- Rab7b (Rab7b, member RAS oncogene family)
- ENSRNOG00000063798
- Rasl10a (RAS-like, family 10, member A)
- Tubb1 (tubulin, beta 1 class VI)
- Gnl3l (G protein nucleolar 3 like)
- Tubb4a (tubulin, beta 4A class IVa)
- Rab2b (RAB2B, member RAS oncogene family)
- Rhoal1 (ras homolog family member A like 1)
- Urgcp (upregulator of cell proliferation)
- Arl5b (ARF like GTPase 5B)
- Tubb5 (tubulin, beta 5 class I)
- Tubb2a (tubulin, beta 2A class IIa)
- Fkbp11 (FKBP prolyl isomerase 11)
- Lrrk1 (leucine-rich repeat kinase 1)
- Arl4c (ARF like GTPase 4C)
- Rhobtb3 (Rho-related BTB domain containing 3)
- Ehd4 (EH-domain containing 4)
- Mtif2 (mitochondrial translational initiation factor 2)
- Arl8a (ARF like GTPase 8A)
- Gna15 (G protein subunit alpha 15)
- Rab25 (RAB25, member RAS oncogene family)
- Rem1 (RRAD and GEM like GTPase 1)
- Arl6 (ARF like GTPase 6)
- Arl14 (ARF like GTPase 14)
- Arl13a (ARF like GTPase 13A)
- Rnd2 (Rho family GTPase 2)
- Nkiras2 (NFKB inhibitor interacting Ras-like 2)
- Gna13 (G protein subunit alpha 13)
- Arf5 (ARF GTPase 5)
- Arl5a (ARF like GTPase 5A)
- Guf1 (GTP binding elongation factor GUF1)
- Arl11 (ARF like GTPase 11)
- Rhoc (ras homolog family member C)
- Tubb6 (tubulin, beta 6 class V)
- Arhgap35 (Rho GTPase activating protein 35)
- Arl4d (ARF like GTPase 4D)
- Rrad (RRAD, Ras related glycolysis inhibitor and calcium channel regulator)
- Rab9b (RAB9B, member RAS oncogene family)
- Arl15 (ARF like GTPase 15)
- Arl5c (ARF like GTPase 5C)
- Rhobtb2 (Rho-related BTB domain containing 2)
- Rab32 (RAB32, member RAS oncogene family)
- Gvinp1 (GTPase, very large interferon inducible 1)
- Rabl6 (RAB, member RAS oncogene family-like 6)
- Gnat2 (G protein subunit alpha transducin 2)
- Arl13b (ARF like GTPase 13B)
- Tubb3 (tubulin, beta 3 class III)
- Tubb2b (tubulin, beta 2B class IIb)
- Rasd1 (ras related dexamethasone induced 1)
- Rasd2 (RASD family, member 2)
- Arl4a (ARF like GTPase 4A)
- 1700009N14Rikl (RIKEN cDNA 1700009N14 gene like)
- Gnl2 (G protein nucleolar 2)
- Rergl (RERG like)
- Rab36 (RAB36, member RAS oncogene family)
- Srpra (SRP receptor subunit alpha)
- Arf3 (ARF GTPase 3)
- Nkiras1 (NFKB inhibitor interacting Ras-like 1)
- Arf2 (ADP-ribosylation factor 2)
- Mfhas1 (multifunctional ROCO family signaling regulator 1)
- Arl9 (ARF like GTPase 9)
- Arl10 (ARF like GTPase 10)
- Gtpbp10 (GTP binding protein 10)
- Gna14 (G protein subunit alpha 14)
- Arl16 (ARF like GTPase 16)
- Irgc (immunity related GTPase cinema)
- Srl (sarcalumenin)
- Ift27 (intraflagellar transport 27)
- Gbp6 (guanylate binding protein family member 6)

Genes annotated directly: enables, IEA; IBA (34):
- Agap1 (ArfGAP with GTPase domain, ankyrin repeat and PH domain 1)
- Arfrp1 (ARF related protein 1)
- Diras3 (DIRAS family GTPase 3)
- Eef1a1l1 (eukaryotic translation elongation factor 1 alpha 1 like 1)
- Eef1a1l2 (eukaryotic translation elongation factor 1 alpha 1 like 2)
- Eftud2 (elongation factor Tu GTP binding domain containing 2)
- ENSRNOG00000063623
- ENSRNOG00000066330
- ENSRNOG00000066432
- Eras (ES cell expressed Ras)
- Gbp3 (guanylate binding protein 3)
- Gbp4 (guanylate binding protein 4)
- Gbp6-ps3 (guanylate binding protein 6, pseudogene 3)
- Gnl1 (G protein nucleolar 1)
- Hrasl1 (HRas proto-oncogene, GTPase like 1)
- Mx1 (MX dynamin like GTPase 1)
- Rab20 (RAB20, member RAS oncogene family)
- Rab33a (RAB33A, member RAS oncogene family)
- Rab39a (RAB39A, member RAS oncogene family)
- Rab40b (Rab40b, member RAS oncogene family)
- Rab42 (RAB42, member RAS oncogene family)
- Rab44 (RAB44, member RAS oncogene family)
- Rab6b (RAB6B, member RAS oncogene family)
- Rabl2 (RAB, member of RAS oncogene family like 2)
- Rap2c (RAP2C, member of RAS oncogene family)
- Rasef (RAS and EF hand domain containing)
- Rasl12 (RAS-like, family 12)
- Rhob (ras homolog family member B)
- Rhobtb1 (Rho-related BTB domain containing 1)
- Rhod (ras homolog family member D)
- Rhof (ras homolog family member F, filopodia associated)
- Rhoh (ras homolog family member H)
- Rhov (ras homolog family member V)
- Rnd3 (Rho family GTPase 3)

Genes annotated directly: enables, IEA; ISS (7):
- Eif2s3 (eukaryotic translation initiation factor 2 subunit gamma)
- Eif2s3y (eukaryotic translation initiation factor 2, subunit 3, structural gene Y-linked)
- Gna11 (G protein subunit alpha 11)
- Rab15 (RAB15, member RAS oncogene family)
- Rasl11a (RAS-like family 11 member A)
- Rasl11b (RAS-like family 11 member B)
- Tufm (Tu translation elongation factor, mitochondrial)

Genes annotated directly: enables, IEA; ISS; IBA; ISO (39):
- Rab35 (RAB35, member RAS oncogene family)
- Rit2 (Ras-like without CAAX 2)
- Rab34 (RAB34, member RAS oncogene family)
- Mfn2 (mitofusin 2)
- Dnm1l (dynamin 1-like)
- Rab31 (RAB31, member RAS oncogene family)
- Rab27a (RAB27A, member RAS oncogene family)
- Nras (NRAS proto-oncogene, GTPase)
- Rap1a (RAP1A, member of RAS oncogene family)
- Rab2a (RAB2A, member RAS oncogene family)
- Rab27b (RAB27B, member RAS oncogene family)
- Rab21 (RAB21, member RAS oncogene family)
- Rala (RAS like proto-oncogene A)
- Rab8a (RAB8A, member RAS oncogene family)
- Rab5al1 (Rab5a, member RAS oncogene family-like 1)
- Gbp2 (guanylate binding protein 2)
- Rab13 (RAB13, member RAS oncogene family)
- Sar1b (secretion associated, Ras related GTPase 1B)
- Mfn1 (mitofusin 1)
- Ralb (RAS like proto-oncogene B)
- Gfm2 (GTP dependent ribosome recycling factor mitochondrial 2)
- Lsg1 (large 60S subunit nuclear export GTPase 1)
- Rab3b (RAB3B, member RAS oncogene family)
- Rab6a (RAB6A, member RAS oncogene family)
- Gfm1 (G elongation factor, mitochondrial 1)
- Opa1 (OPA1, mitochondrial dynamin like GTPase)
- Rab11b (RAB11B, member RAS oncogene family)
- Rab3a (RAB3A, member RAS oncogene family)
- Rab3c (RAB3C, member RAS oncogene family)
- Atl3 (atlastin GTPase 3)
- Rnf112 (ring finger protein 112)
- Eef2 (eukaryotic translation elongation factor 2)
- Rab4b (RAB4B, member RAS oncogene family)
- Rab5a (RAB5A, member RAS oncogene family)
- Rab43 (RAB43, member RAS oncogene family)
- Rab1b (RAB1B, member RAS oncogene family)
- Rab1a (RAB1A, member RAS oncogene family)
- Eef1a1 (eukaryotic translation elongation factor 1 alpha 1)
- Rab18 (RAB18, member RAS oncogene family)

Genes annotated directly: enables, IEA; ISO (25):
Abce1, Agap3, Arhgdib, Arl3, Atl2, Dap3, Drg1, Drg2, Eefsec, Entpd7, Gbp5, Gem, Gnas, Gnat1, Lrrk2, Mmut, Rab22a, Rab30, Rab40c, Rac2, Rap2a, Rhoj, Rragc, Sar1a, Tbcc

Genes annotated directly: enables, IEA; IBA; ISO (34):
- Agap2 (ArfGAP with GTPase domain, ankyrin repeat and PH domain 2)
- Cplane2 (ciliogenesis and planar polarity effector complex subunit 2)
- Cracr2a (calcium release activated channel regulator 2A)
- Diras1 (DIRAS family GTPase 1)
- Diras2 (DIRAS family GTPase 2)
- Dnajc27 (DnaJ heat shock protein family (Hsp40) member C27)
- Efl1 (elongation factor like GTPase 1)
- Gbp1 (guanylate binding protein 1)
- Gbp7 (guanylate binding protein 7)
- Gpn1 (GPN-loop GTPase 1)
- Gspt1 (G1 to S phase transition 1)
- Gspt2 (G1 to S phase transition 2)
- Hras (HRas proto-oncogene, GTPase)
- Kras (KRAS proto-oncogene, GTPase)
- Mmaa (metabolism of cobalamin associated A)
- Mras (muscle RAS oncogene homolog)
- Mtg2 (mitochondrial ribosome-associated GTPase 2)
- Mx2 (MX dynamin like GTPase 2)
- Mxd3 (Max dimerization protein 3)
- Rab17 (RAB17, member RAS oncogene family)
- Rab23 (RAB23, member RAS oncogene family)
- Rab24 (RAB24, member RAS oncogene family)
- Rab33b (RAB33B, member RAS oncogene family)
- Rab37 (RAB37, member RAS oncogene family)
- Rab5b (RAB5B, member RAS oncogene family)
- Rab5c (RAB5C, member RAS oncogene family)
- Rac3 (Rac family small GTPase 3)
- Rerg (RAS-like, estrogen-regulated, growth-inhibitor)
- Rhog (ras homolog family member G)
- Rhoq (ras homolog family member Q)
- Rhou (ras homolog family member U)
- Rit1 (Ras-like without CAAX 1)
- Rras (RAS related)
- Rras2 (RAS related 2)

Genes annotated directly: enables, IBA (26):
Bms1, Gimap4, Gimap5, Gimap6, Gimap8, Gimap9, Gimd1, Ifgga2l1, Ifgga4l, Ifi47, Ift22, Igtp, LOC134483037, RGD1559575, Septin1, Septin10, Septin11, Septin12, Septin14, Septin3, Septin5, Septin6, Septin7, Septin8, Septin9,
Tsr1

Genes annotated directly: enables, IEA; ISS; ISO (15):
Arf1, Arf6, Arl1, Arl2, Arl8b, Eif5b, Gnai2, Gnai3, Gnal, Gnaq, Gtpbp3, Rab10, Rhot1, Rnf135, Trim23

Genes annotated directly: enables, ISO (8):
Ntpcr, Gngt2, Entpd3, Nlrp10, Gnb1, Ddx3x, Entpd4, Gch1

Genes annotated directly: enables, ISS (5):
- Tuba1c (tubulin, alpha 1C)
- Tuba4a (tubulin, alpha 4A)
- Tuba3b (tubulin, alpha 3B)
- Tuba3a (tubulin, alpha 3A)
- Tuba8 (tubulin, alpha 8)

Genes annotated directly: enables, IEA; ISS; IBA (11):
- Eef1a2 (eukaryotic translation elongation factor 1 alpha 2)
- Hbs1l (HBS1-like translational GTPase)
- Rab12 (RAB12, member RAS oncogene family)
- Rab19 (RAB19, member RAS oncogene family)
- Rab29 (RAB29, member RAS oncogene family)
- Rab3d (RAB3D, member RAS oncogene family)
- Rab8b (RAB8B, member RAS oncogene family)
- Rap2b (RAP2B, member of RAS oncogene family)
- Rasl2-9 (RAS-like, family 2, locus 9)
- Rhebl1 (RHEB like 1)
- Rhot2 (ras homolog family member T2)

Shown not to apply (1):
- Irgq (immunity-related GTPase Q): enables, ISO

Further genes annotated to more specific terms (10):
- Gng14 (G protein subunit gamma 14)
- Anxa7 (annexin A7)
- Gng4 (G protein subunit gamma 4)
- Adrb3 (adrenoceptor beta 3)
- Gng3 (G protein subunit gamma 3)
- Gng7 (G protein subunit gamma 7)
- Gngt1 (G protein subunit gamma transducin 1)
- Gng5 (G protein subunit gamma 5)
- Gng8 (G protein subunit gamma 8)
- Gng11 (G protein subunit gamma 11)

Identifier: GO:0003924
Parent terms: is a ribonucleoside triphosphate phosphatase activity
Child terms with annotated genes: G protein activity (145); GTPase-dependent fusogenic activity (5)
